Organism: Gallus gallus
Source: Gene Ontology annotations
Aspect: biological process
Evidence codes: IEA electronic annotation

Genes annotated directly (3):
- SLC25A14 (solute carrier family 25 member 14): involved in, IEA
- SLC25A30 (solute carrier family 25 member 30): involved in, IEA
- MFSD8 (major facilitator superfamily domain containing 8): involved in, IEA

Further genes annotated to more specific terms (109):
ANO8, SLC6A2, SLC26A9, SLC5A5, SLC34A2, GABRQ, SLC1A3, CLCN2, SLC5A8, SLC12A4, SLC4A1, GABRA1, GABRP, SLC12A1, SLC26A7, ANO1, SLC6A1, OCA2, ENPP1, SLC26A3, CLCN1, SLC12A8, BEST3, GABRR3, SLC12A9,
SLC26A1, CLCN5, GABRA4, GABRG2, CLNS1A, GLRA3, GABRA3, LRRC8A, GLRA1, BEST4, GABRD, PACC1, CLCA2, ANKH, GABRA2, CLCN4, LOC421108, MFSD5, CLCN7, GLRB, SLC4A2, SLC26A2, GABRB3, GABRA5, SLC34A1,
P2RX5, GABRG3, SLC1A1, SLC4A8, A0A8V0ZXX8, XPR1, VDR, TTYH3, GABRA6, SLC12A2, BEST1, SLC4A11, SLC26A4, CLCC1, SLC12A5, P2RY4, LOC428967, CLIC6, SLC4A9, SLC25A3, SLC26A11, SLC37A1, SLC13A1, GABRG1, SLC5A6,
SLC26A5, LOC100859549, CFTR, ANO10, SLC20A2, SLC37A4, ANO6, CLCN6, CLIC2, GABRR2, CLCN3, SLC1A4, SLC26A6, SLC20A1, TTYH1, GABRE, GABRR1, SLC25A10, CLIC5, SLC12A3, SLC4A3, CLIC3, KCNK7, RACGAP1, SLC12A7,
SLC26A8, ANO9, SLC6A14, CLCNKB, KCNQ1, GLRA2, GABRB2, ANO4, BSND

GO term: inorganic anion transport
The directed movement of inorganic anions into, out of or within a cell, or between cells, by means of some agent such as a transporter or pore. Inorganic anions are atoms or small molecules with a negative charge which do not contain carbon in covalent linkage.
Identifier: GO:0015698
Parent terms: is a transport
Child terms with annotated genes: phosphate ion transport (11); chloride transport (92); molybdate ion transport (1); iodide transport (8); thiosulfate transport (1); inorganic diphosphate transport (2); borate transport (1); inorganic anion import across plasma membrane (1); nitrate import (1); sulfate transmembrane transport (14); fluoride transmembrane transport (1)
